Organism: Homo sapiens
Source: BloodGen3 blood transcription modules
Method: co-expression across 16 blood transcriptome conditions

Genes (44):
- ADAP2 (ArfGAP with dual PH domains 2)
- ALDH1A1 (aldehyde dehydrogenase 1 family member A1)
- ALDH2 (aldehyde dehydrogenase 2 family member)
- ASGR1 (asialoglycoprotein receptor 1)
- ASGR2 (asialoglycoprotein receptor 2)
- CARD9 (caspase recruitment domain family member 9)
- CCR2 (C-C motif chemokine receptor 2)
- CD163 (CD163 molecule)
- CD300C (CD300c molecule)
- CD33 (CD33 molecule)
- CD36 (CD36 molecule (CD36 blood group))
- CD86 (CD86 molecule)
- CEBPA (CCAAT enhancer binding protein alpha)
- CPED1 (cadherin like and PC-esterase domain containing 1)
- CPVL (carboxypeptidase vitellogenic like)
- CSF1R (colony stimulating factor 1 receptor)
- CTSH (cathepsin H)
- CYBB (cytochrome b-245 beta chain)
- CYFIP1 (cytoplasmic FMR1 interacting protein 1)
- CYP1B1 (cytochrome P450 family 1 subfamily B member 1)
- DPYSL2 (dihydropyrimidinase like 2)
- EMILIN2 (elastin microfibril interfacer 2)
- EPB41L3 (erythrocyte membrane protein band 4.1 like 3)
- FLVCR2 (FLVCR choline and putative heme transporter 2)
- FZD2 (frizzled class receptor 2)
- GASK1B (golgi associated kinase 1B)
- HNMT (histamine N-methyltransferase)
- IFI30 (IFI30 lysosomal thiol reductase)
- KLF4 (KLF transcription factor 4)
- KYNU (kynureninase)
- LY86 (lymphocyte antigen 86)
- MAFB (MAF bZIP transcription factor B)
- MGST1 (microsomal glutathione S-transferase 1)
- MS4A6A (membrane spanning 4-domains A6A)
- MTMR11 (myotubularin related protein 11)
- NAAA (N-acylethanolamine acid amidase)
- PLA2G7 (phospholipase A2 group VII)
- PLXNB2 (plexin B2)
- RNASE4 (ribonuclease A family member 4)
- S1PR3 (sphingosine-1-phosphate receptor 3)
- SHTN1 (shootin 1)
- SLC7A7 (solute carrier family 7 member 7)
- TGFBI (transforming growth factor beta induced)
- VCAN (versican)

Module: M12.2 Monocytes
Module aggregate: A26
